terminal osseous dysplasia-pigmentary defects syndrome
Homo sapiens, GenCC gene-disease validity submissions

Identifier: MONDO:0010279

Genes (1):
- FLNA (filamin A): strong (x-linked, Labcorp Genetics (formerly Invitae)) PMID:20598277 PMID:25614868; supportive (x-linked, Orphanet) PMID:20598277; definitive (x-linked, G2P) PMID:8644737 PMID:10982965
